Cornelia de Lange syndrome
Homo sapiens, Rat Genome Database disease ontology annotations

A syndrome that is characterized by slow growth before and after birth, intellectual disability that is usually severe to profound, skeletal abnormalities involving the arms and hands, and distinctive facial features.

Identifier: DOID:11725
Synonyms: BDLS; Brachmann De Lange syndrome; CDL; CDLS; de Lange's syndrome; de Lange syndrome
Parent terms: is a monogenic disease; is a chromosomal disease; is a intellectual disability; is a syndrome; is a Multiple Abnormalities
Child terms with annotated genes: Cornelia de Lange syndrome 6 (2); Cornelia de Lange syndrome 1 (7); Cornelia de Lange syndrome 2 (1); Cornelia de Lange syndrome 3 (1); Cornelia de Lange syndrome 4 (1); Cornelia de Lange syndrome 5 (1); Cornelia de Lange syndrome 7 (1)
Evidence codes: EXP inferred from experiment; IAGP association of genotype and phenotype; ISO sequence orthology; ISS sequence or structural similarity

Genes annotated directly (8):
- PDS5A (PDS5 cohesin associated factor A): ISS from MouseDO
- MAU2 (MAU2 sister chromatid cohesion factor): IAGP from ClinVar PMID:25741868
- SMC3 (structural maintenance of chromosomes 3): EXP from CTD; IAGP from ClinVar PMID:25741868
- SMC1A (structural maintenance of chromosomes 1A): EXP from CTD; IAGP from ClinVar PMID:25741868
- TRMT61A (tRNA methyltransferase 61A): IAGP from ClinVar PMID:25741868
- RAD21 (RAD21 cohesin complex component): EXP from CTD; IAGP from ClinVar
- NIPBL (NIPBL cohesin loading factor): EXP from CTD PMID:19763162; IAGP from ClinVar PMID:15146185; IAGP from ClinVar PMID:15318302; 6 more | severity, IAGP PMID:27125329
- BRD4 (bromodomain containing 4): EXP from CTD PMID:29379197; IAGP from ClinVar; IAGP from ClinVar PMID:25741868

Further genes annotated to more specific terms (4):
- HDAC8 (histone deacetylase 8)
- KMT2A (lysine methyltransferase 2A)
- AFF4 (ALF transcription elongation factor 4)
- TAF6 (TATA-box binding protein associated factor 6)
